Organism: Escherichia coli K-12
Source: Gene Ontology annotations
Aspect: molecular function
Evidence codes: EXP inferred from experiment; IBA biological aspect of ancestor; IDA direct assay; IEA electronic annotation

Genes annotated directly (1):
- galT (galactose-1-phosphate uridylyltransferase): enables, EXP PMID:10529216; EXP PMID:10820011; EXP PMID:321007; IDA PMID:5338129; 2 more

GO term: UDP-glucose:hexose-1-phosphate uridylyltransferase activity
Catalysis of the reaction: alpha-D-galactose 1-phosphate + UDP-D-glucose = alpha-D-glucose 1-phosphate + UDP-D-galactose.
Identifier: GO:0008108
Parent terms: is a uridylyltransferase activity
